microRNA set: AADN04015343.1
Species: Gallus gallus
Database: miEAA, miRBase Chromosomes precursor

microRNAs (1):
gga-mir-383
